Zonisamide
Homo sapiens, Harmonizome dataset HMDB Metabolites of Enzymes

A 1,2-benzoxazole compound having a sulfamoylmethyl substituent at the 3-position. (Chemical Entities of Biological Interest Ontology, CHEBI_10127)

Link: http://www.hmdb.ca/metabolites/HMDB15045
Set type: metabolite
Association: protein-metabolite associations by manual literature curation
Measurement: association by literature curation

Genes (33):
SCN2A, CA12, CA2, CA9, CA7, AOX1, CYP3A4, SCN9A, SCN5A, CA6, MAOB, SCN2B, CACNA1G, CA13, CA8, SCN4B, SCN1A, CA5A, CA1, CACNA1H, CA3, SCN1B, CA5B, SCN4A, CA10,
SCN3B, MAOA, SCN3A, CYP2C19, SCN11A, CACNA1I, CA4, CA14
